# ERG (ETS transcription factor ERG)

Organism: Homo sapiens
Source: ChEA3 tissue library, colon
Content: genes co-expressed with the factor in samples of this tissue

Co-expressed genes (300):
CDH5, MYCT1, ECSCR, ROBO4, TM4SF18, PECAM1, DIPK2B, KDR, TIE1, EFEMP1, FGD5, RPL13AP5, GNG11, PLXND1, RHOJ, KLHL4, ADGRL4, PEAR1, PODXL, BMP6, THSD1, ESM1, FLT4, COL4A2, PIEZO2,
ZNF521, TBX1, GPRC5B, AFAP1L1, BCL6B, CASP12, ANGPT2, GIPC3, TGFBR2, COL4A1, PDGFB, TDRD10, ENG, LRRC32, CALCRL, HYAL2, P4HA3, LRRC70, RASIP1, LDB2, TEK, TSPAN18, RPS6KA2, ARHGEF15, MRPL50P2,
NID1, FTH1P15, TAL1, SELENON, FBXL7, LAMP3, PDPN, ART4, ADGRF5, MYLK2, TCF4, PDE2A, TMEM235, TIPE3, NRN1, BMX, CDH13, GJA1, PLSCR4, EPAS1, AC073621.2, CYB5R3, SLC30A3, S1PR1, QRFPR,
SHE, HECW2, HNRNPUP1, MRGPRX4, SHROOM4, PCDH12, SEC14L1, EXOC3L1, LAMA4, SEMA3G, CRIM1, CYP2AC1P, IL6ST, HHIP, HCRTR1, RP11-1012A1.7, HSPG2, ANKRD1, SPHK1, NTN4, ABCA4, VIM, KCTD12, ECE1, AC112198.1,
HMGN2P15, EXOC6, NRG3, CLEC14A, AC255361.1, ITGB3, RELN, PRCP, EGFL7, ELAPOR2, THBS1, A4GALT, CNN3, CSGALNACT1, FOXC2, CD34, DOCK6, SIRPA, NRP2, MMRN1, PXDN, GRAPL, TNFAIP1, MYH10, ARMCX2,
EDN1, BEND3P2, ABLIM3, CNTNAP1, TNFSF18, CDK2AP2P2, TCF7L1, ARHGAP31, ITGA5, ALDH1A1, SOX18, SYNPO, GIMAP8, KCNIP1, GRAP, VWFP1, LEPR, SHC1, HTR1B, CAVIN2, HEY1, MOV10L1, ZDHHC14, GLRB, AC004837.3,
LAMB2, PALM2AKAP2, RP11-599J14.2, TEAD2, FZD4, ARAP3, HOXD9, OTOF, RP11-693N9.2, RASGRF2, PPP1R16B, KIF17, RP11-101E5.7, ALPK3, OPN1LW, VWF, ADGRF5P2, OR1L8, DOCK9, TRPV4, DIPK1B, PCDHGB7, FLI1, EHD2, GRB10,
TXNDC5, CCDC188, PPM1F, CETP, PROX1, SOX17, GALNT18, PXDC1, SNCA, LRRC8C, CARD6, ADCY4, MID2, RP11-51F16.8, ST6GALNAC3, ELK3, GNAI2, SMCO3, CYP26C1, TMEM109, MCAM, RIPOR1, GS1-184P14.2, SOX7, DNAJB4,
RP11-748H22.1, ITPRIP, RAI14, PREX2, NUAK1, CH17-296N19.1, APLP2, SASH1, TMEM255B, HOXD4, PLA2G4C, SRPX, HMGN2P3, DYSF, GPR4, CTD-3148I10.9, RP11-322E11.6, TUBB6, NDRG4, FAR2P2, RP11-435F17.3, CNTNAP3P2, LDOC1, EMCN, COX6A1P2,
ANKRD55, MPDZ, MRC1, FAM124B, PLBD2, ENTREP1, DCHS1, GASK1B, CCN1, PIP5K1C, FMNL3, RP11-82H13.2, KANK3, ANKRD33, ZC3H7B, DOCK4, NTAN1, MSN, GATA2, WWTR1, ESAM, RAPGEF4, ABCB10P4, ISY1-RAB43, FKBP1A,
PARVB, PCDHGA11, ICAM2, ARHGEF28, EDNRB, PAPLN, CDK2AP1, RP11-3J10.7, L3MBTL3, ABI3BP, HOMER3, RIMKLB, CCM2L, VAT1, PSG8, RGS3, PLS3, FRMD4A, CNRIP1, MAPK11, HERC2P2, WARS1, SNRPEP4, LRRC8A, PTGER4P2,
SLC2A12, SULT1C4, AC009336.19, UBE2SP1, RAMP3, UAP1L1, PLXNA2, ARHGAP23, TSPAN14, BCAT1, INKA1, GBGT1, TIMP3, SDC3, ZNF541, RP11-740N7.4, SRGAP2D, HMGA1P1, RAB11FIP5, BACE2, SWAP70, TSPAN9, EPHB4, RP11-298A10.1, PCDHGA12
